Gene list: MP:0010503 myocardial trabeculae hypoplasia
Species: Mus musculus
Database: Enrichr library MGI Mammalian Phenotype 2017
Set type: genes associated with a phenotype

Genes (9):
- Akap13 (A kinase anchor protein 13)
- Btaf1 (B-TFIID TATA-box binding protein associated factor 1)
- Adgrg6 (adhesion G protein-coupled receptor G6)
- Kdm6a (lysine (K)-specific demethylase 6A)
- Pdcd10 (programmed cell death 10)
- Lemd2 (LEM domain containing 2)
- Jmjd6 (jumonji domain containing 6)
- Gata5 (GATA binding protein 5)
- Sptbn1 (spectrin beta, non-erythrocytic 1)
